# complement component 9 deficiency

Organism: Xenopus laevis
Source: Alliance of Genome Resources disease annotations
Evidence codes: IEA electronic annotation

A complement deficiency that is characterized by recurrent bacterial infections, has material basis in mutation in the C9 gene.

Associated genes (1):
- c9.L (complement C9 L homeolog): implicated via orthology, IEA based on C9 (Hsa)

Identifier: DOID:0060303
Synonyms: C9D; C9 deficiency
Parent terms: is a complement deficiency
